# GO0060716 labyrinthine layer blood vessel development

Organism: Homo sapiens
Source: miEAA, miRWalk GO mature

microRNAs (35):
hsa-miR-143-3p, hsa-miR-30b-5p, hsa-miR-663a, hsa-miR-26b-5p, hsa-miR-149-5p, hsa-miR-451a, hsa-miR-149-3p, hsa-miR-155-5p, hsa-miR-760, hsa-miR-193b-3p, hsa-miR-18a-5p, hsa-miR-1226-3p, hsa-miR-302c-3p, hsa-miR-185-5p, hsa-miR-224-5p, hsa-miR-335-5p, hsa-miR-124-3p, hsa-miR-320a-3p, hsa-miR-205-5p, hsa-miR-128-3p, hsa-miR-199a-3p, hsa-miR-199a-5p, hsa-miR-615-3p, hsa-miR-361-5p, hsa-miR-30a-3p,
hsa-miR-375-3p, hsa-miR-33a-5p, hsa-miR-125b-5p, hsa-let-7b-5p, hsa-miR-302a-3p, hsa-miR-181a-5p, hsa-miR-148b-3p, hsa-miR-302d-3p, hsa-miR-24-3p, hsa-miR-302b-3p
